Organism: Homo sapiens
Source: KEA3, GTEx.coexp library
Content: genes co-expressed with the kinase across GTEx samples

Co-expressed genes (300):
ABHD1, ACR, ACRBP, ACRV1, ACSBG2, ACTL7A, ACTL7B, ACTL9, ACTRT2, ADAD1, ADAM29, ADAM30, ADAM32, AGBL5, AKAP3, AKR1E2, ALMS1, ANKRD7, ARMC2, ASB17, BANF2, BOD1L2, BPIFA3, BRDT, BTG4,
C11orf65, C16orf82, C16orf90, C16orf96, C1orf185, C1orf94, C20orf141, C4orf17, C9orf43, CABYR, CAGE1, CALR3, CAPZA3, CASC16, CATSPERD, CATSPERT, CATSPERZ, CCDC110, CCDC116, CCDC136, CCDC158, CCDC182, CCDC185, CCDC196, CCDC27,
CCDC42, CCDC63, CCDC70, CCDC83, CCDC87, CCDC89, CCER1, CCIN, CCT6B, CCT8L2, CFAP107, CFAP184, CFAP206, CFAP210, CFAP53, CFAP95-DT, CFAP97D1, CHCT1, CIMIP2A, CIMIP4, CIMIP6, CMTM2, CNBD2, COIL, COX8C,
CPA5, CRISP2, CRNDE, CSMD2-AS1, CST13P, CT62, CYLC2, DAB1-AS1, DACT3-AS1, DAW1, DCC, DDI1, DDX4, DEUP1, DRC10, DRC5, DSCR8, DUSP15, DYDC1, DYNLRB2, EFCAB6, EQTN, ERICH2, ERICH6, FAM170A,
FAM186B, FAM217A, FBXO24, FBXW5, FER1L5, FNDC11, FNDC8, FSCB, FSCN3, FTMT, GALNTL5, GAPDHS, GARIN1B, GARIN2, GARIN3, GARIN5B, GK2, GPR135, GSG1, GTSF1, GTSF1L, HDGFL1, HMGB4, HSF2BP, HSF5,
IGSF11-AS1, IL13, IQCF1, IQCF3, IRGC, IZUMO2, KIF2B, KLHL10, KRABD1, LARGE-AS1, LCA5L, LDHC, LEF1-AS1, LEMD1, LINC00301, LINC00347, LINC00635, LINC00690, LINC00927, LINC01095, LINC01304, LINC01350, LINC01539, LINC01676, LINC01760,
LINC01919, LINC02583, LINC02901, LRRC18, LRRC27, LRRC36, LRRC74A, LRRC9, LRTOMT, LYZL1, LYZL2, LYZL4, MAEL, MARCHF10, MARCHF11, MBD3L1, MCHR2-AS1, MEA1, MISFA, MROH2B, NAA11, NT5C1B, NUP210L, NUTM1, ODAD4,
ODF1, ODF2, OR2H1, PABPC3, PAPOLB, PDCL2, PDHA2, PFN4, PGK2, PHACTR2-AS1, PHF7, PIH1D2, PLCZ1, PPP1R2B, PPP3R2, PRKACG, PRM1, PROCA1, PRPS1L1, PRR30, PRSS54, PRSS55, RBMXL2, RFPL3S, RGPD4-DT,
RGS22, RGSL1, RIBC2, RNF113B, RNF126P1, RNF148, RNF151, RNF38, ROPN1, ROPN1B, ROPN1L, RPL10L, RPL39L, RSPH6A, SAXO1, SAXO4, SEL1L2, SEPTIN12, SHCBP1L, SLC6A16, SLC9B1, SLCO6A1, SLIT2-IT1, SMCP, SMG7-AS1,
SMKR1, SOX30, SPA17, SPACA1, SPACA3, SPACA4, SPACA7, SPATA12, SPATA16, SPATA17, SPATA19, SPATA22, SPATA3, SPATA31F1, SPATA31G1, SPATA33, SPATA4, SPATA42, SPATA46, SPATS1, SPDYA, SPEM1, SPMAP2, SPMIP4, SPZ1,
SSMEM1, SUN3, SUN5, SYCE3, TBATA, TBC1D21, TBL2, TBX18-AS1, TCP10L, TCP11, TEKT3, TEKT5, TEKTL1, TEX26, TEX35, TEX38, TEX55, TEX56P, TLE4, TMCO2, TMCO5A, TMEM225B, TMEM239, TMEM270, TNP1,
TPD52L3, TPPP2, TRIM36, TRIML1, TSACC, TSBP1, TSGA10, TSGA13, TTC23L, TTC29, TULP2, TXNDC2, UBE2L5, UBE2U, UBL4B, UBQLN3, USP29, VWA3B, WBP2NL, WDR87, YBX2, ZC3H11D, ZNRF4, ZPBP, ZPBP2

Kinase: MYO3A (myosin IIIA)
